# ZFHX2 human tf ARCHS4 coexpression

Organism: Homo sapiens
Source: Enrichr library ARCHS4 TFs Coexp
Set type: genes whose expression correlates most with the named gene across public RNA-seq samples
Resource: http://amp.pharm.mssm.edu/archs4

Genes (299):
PIANP, DPYSL5, GAP43, AC004019.10, MAGEF1, DPYSL3, RP11-141C7.3, TSPAN11, USP49, CNIH2, SEMA5B, SRGAP3, AC007365.4, RP11-213G2.5, RPS15AP11, EMX2, GS1-531I17.3, TLCD3B, SEZ6L2, RIMKLA, CLIP3, CTB-159G17.3, ZNF827, IGF2BP2, KHDRBS3,
GPR173, ANO8, UNCX, STARD9, CYTH2, GRIN2D, CASTOR3P, SEPTIN3, NKAIN1, GTF2IP7, RPL3P4, POU2AF1, LHX2, RPL31P61, CACNA1A, RP11-793K1.1, ARL3, SKIDA1, GNAZ, PHF14, AKT3, AC000095.12, RP11-383G10.3, ZSCAN18, CCDC136,
ADGRL1, DISP3, LINGO1, PAFAH1B3, LSAMP, BICDL1, GPC2, RPS15AP38, AC092933.4, ROBO3, ARMCX7P, RPL13P6, SPINK9, ATAT1, ZNF302, MAP6, NDN, CELSR3, PGM5P2, PRDX2, PRR36, RPL17P37, ITSN1, ZNF608, CDKN1C,
AHDC1, ZNF579, TBC1D3I, CBFA2T2, RPS24P6, CLBA1, DDAH2, DTX3, ZFTA, GALNT8, RP11-366M4.2, POU2F2, ASIC1, PEAK1, RP11-507E23.1, TUBA1A, CECR2, RP11-578O24.2, TSPAN18, REEP2, SAXO4, FAM222B, GAL3ST4, ARK2C, RP11-325O24.5,
MAPT, HSD17B7P2, DYNC2I1, ZNF585B, GDF11, RND2, CTXN1, CCDC184, SSBP3, HNRNPA1P40, ZNF619, TENM4, ZIC4, CCER2, AC009977.1, TUBB2B, ZNF618, FOXH1, HLA-V, FAM9A, DRC5, MATCAP1, ZCCHC12, CTD-2218G20.1, INA,
RP11-1046B16.1, AC073657.1, CELF5, UGT2A1, SBK1, ZNF114, FAM120A2P, GNG4, KCNJ6, RP11-791G16.2, TRAPPC4, C1orf226, RGS12, STMN2, RP11-170M17.2, EFS, CAMK2N2, RP11-296O14.1, STMN4, OR9Q1, SCN11A, SH3GL1P1, DENND6B, FAM27E3, RP11-20O24.4,
NEFM, PPIAL4G, GJD2, RPL17P25, TSSC2, BEX1, KIF5C, ELAVL3, TPSG1, HSD11B1L, TPTE2P2, NEDD4L, PIN1P1, LUC7L3, CPT1C, SOX12, RP11-195C7.2, CELF6, SVBP, CSMD1, GALNT9, DNAAF4, CFAP119, KIF3A, LHX5,
LEMD1, ARHGAP33, RP11-157D18.2, SIX3, FOXO6, ZNF48, LENG9, ADAMTS13, IL17RD, TMEM134, CEP290, FAM221B, AUTS2, TMEM169, INSM1, APC2, SRGAP1, ALG1L2, RP11-83J16.3, GDF1, CACNB3, NPIPB4, MVK, MROH7, ELAVL4,
AC026150.6, LRRC55, RPL36AP10, DHRS7B, CIB2, ADAMTSL3, PTOV1, RP11-377K22.2, UCHL1, GTPBP3, AGAP1, DPYSL4, TPM1, NPIPA3, TCAF1, RSF1, AC024060.1, MAGED4B, RPL36AP39, RPS24P17, KALRN, MAB21L3, GTF2IP1, IGSF9, RTF1,
NCAM1, ZFHX4, CCDC24, NKAIN4, FBXL18, RPSAP20, RPL13P, CELF4, FKBP1B, SRPK2P1, TRIM46, ATP6V1G2, CTC-479C5.11, PHF21B, RP11-397E7.1, RPL31P41, SERF1B, NFASC, BAZ2B, ARL10, TTC3, MTND3P25, ARMC12, RP5-1052M9.1, AC069154.4,
PCGF2, NICOL1, FIMP1, TNRC6C, ISLR2, RP4-631H13.5, SOX3, NOVA1, RP11-384C12.1, ACRV1, SRCIN1, TUBAP2, NLGN2, MAP1B, FBLL1, TARM1, BRSK2, LYLDT1, GNRHR2, NEDD8, TNRC6B, H3P6, TMEM163, TARS2, MEX3A,
CENPV, ADAP1, AFDN, NAV1, TBR1, GDPD1, AL354828.2, TSHZ1, AF277315.13, BTBD19, CCNO, BEX2, GRIK5, WNK2, RP11-67P15.1, NHLH1, RP5-878I13.1, NACAD, RNFT2, SRRM3, PLEKHG4B, GNG3, GDAP1L1, NEDD4
